CEBPD (CCAAT enhancer binding protein delta)
Homo sapiens, ChEA3 tissue library, skin

Content: genes co-expressed with the factor in samples of this tissue

Co-expressed genes (300):
CEBPB, JUNB, LOC440461, HS3ST4, PER1, IL17RC, RP11-958N24.1, PNPLA2, ZBTB7B, SLC49A3, ZBTB16, IRX3, EVPL, ITPRIP, HDAC5, TOLLIP, CNOT12, RP11-1212A22.1, HS3ST6, HIP1R, SACK1G, EPHB3, CAMSAP3, PPP1R13L, TG,
RAB40C, BEST2, PKD1P1, DEGS2, NR1D1, PDK4, HEBP2, VPS51, RP11-98L5.5, PINK1, ZBTB7A, RARG, SPTBN2, CLTB, IRX5, RNH1, RP11-5A19.5, RXRA, ETS2, TNFRSF1A, OSBPL5, H6PD, SH3GL1, HR, ASCL2,
HSPB1, YPEL3, NKPD1, GJD3, NOTCH3, BCL3, SBNO2, COL16A1, ITPKC, ZNF598, OPLAH, MAP1LC3A, PHYHIP, TOM1, NOVA2, TACC2, TLE5, TOM1L2, NBEAL2, MIB2, UBXN6, EPS8L2, RNF225, EVI5L, DUSP1,
PKP3, SOD3, CEBPA, METRNL, TEAD3, CASZ1, TNRC18, TFE3, PIM3, C6orf132, MPST, TREX2, CALCOCO1, C1R, IFFO2, C8orf82, PKD1, TRIM8, GRB7, MAP3K6, AMN, PTK2B, ARHGEF10L, PXDC1, ENSAP1,
PHLDB3, RHOB, IRX4, MROH1, CA12, PDLIM2, TMEM43, ZNF865, PODN, CH507-42P11.8, TMEM259, ZNF467, SNX21, LRRC24, SH3GLB2, STK11, IER2, MED16, PLEKHH3, KY, CRYBG2, CLUHP6, MYC, WDTC1, A4GALT,
ZDHHC1, ZNF524, IL34, PDLIM4, ITPR3, ARHGEF4, PLXNB2, ATG2A, JUP, CACNA1H, PPL, PIM1, SACK1H, GLTPD2, ASS1, SBF1, SPSB3, MAFK, FHIP2B, ADGRD1, CDC42EP1, LRP10, NUCB1, ZER1, SLC66A2,
FBRS, GRIFIN, ADRA2A, BAIAP2, AP2A1, GNA11, RRAS, C1RL, FURIN, ZSWIM4, IGFBP4, RAB11B, GGTLC4P, CC2D1A, SNX33, TSNARE1, ADM, KLF4, SPINT1, TTC7A, CEP170B, HS6ST1, BICDL1, PALM, RAPGEFL1,
MEGF6, CTDSP2, MAP7D1, TRIM35, ABHD8, ZDHHC3, NAPA, DVL1, PLEKHN1, CPTP, CBARP, SUN2, NR1H2, RFNG, JDP2, RIPOR3, EPN2, ARHGEF5, GPRIN2, ADCY3, PLCD3, MINK1, EPS8L1, CTDSP1, FMOD,
CSRNP1, PLEKHM1, GNB2, EGFL6, MKNK2, BUB1B-PAK6, ULK1, ABHD17A, IL1R1, NATD1, GRHL3, SECTM1, TM7SF2, DAB2IP, CTIF, TNS4, FBLN2, JUND, FZR1, TRIM29, TRADD, ARSA, EFNA3, MEF2D, AC234582.2,
BICDL2, ADAM33, C15orf62, PLA2G4B, ACADVL, CCDC9, SLC6A9, LRRC75B, LAMB4, VDR, CCDC102A, ACAD9, MYO18A, TXNIP, SCNN1B, SDCBP2, PIEZO1, SVEP1, ZNF750, CEMIP, FOXO3, LAMB2, RBBP8NL, ST6GALNAC6, BTBD2,
IER5L, MFSD2A, RALBP1, AVPI1, RALGDS, GPC1, PLA2G4F, SCAMP4, TINCR, TNS2, NPEPL1, CDC42EP4, KEAP1, GP1BB, PWWP2B, DOCK6, SNED1, DLGAP4, MICALL1, ZNF395, TP53I11, TRIM47, SCYL1, TBC1D17, GALNT15,
RNPEPL1, RASSF7, ARHGAP23, EPHB6, PLCH2, PNMA8B, TENT5B, AP2A2, IL17RE, ZFP36, ADAT3, EPAS1, SHARPIN, RNF187, DNAJB2, ZBTB22, VPS37C, MAF1, B4GALNT3, HSPG2, ZFAND3, HSD11B2, TBC1D10A, MRC2, NFIC
